RNA lariat debranching enzyme activity
Xenopus tropicalis, Gene Ontology annotations

Catalysis of the hydrolysis of branched RNA structures that contain vicinal 2'-5'- and 3'-5'-phosphodiester bonds at a branch point nucleotide.

Identifier: GO:0008419
Parent terms: is a RNA endonuclease activity producing 5'-phosphomonoesters, hydrolytic mechanism
Aspect: molecular function
Evidence codes: IBA biological aspect of ancestor; IEA electronic annotation; ISS sequence or structural similarity

Genes annotated directly (1):
- dbr1 (debranching RNA lariats 1): enables, ISS; IEA; IBA
